microRNA set: dioxygenase activity
Species: Mus musculus
Database: miEAA, miRPathDB GO Molecular function mature

microRNAs (1):
mmu-miR-323-3p
